phenanthrene 9,10-monooxygenase activity (GO:0018636)
Homo sapiens, miEAA, GO Annotations indirect mature

microRNAs (3):
- hsa-miR-98-5p
- hsa-miR-155-5p
- hsa-miR-193b-3p
